# Rafiq syndrome

Organism: Mus musculus
Source: Alliance of Genome Resources disease annotations
Evidence codes: IEA electronic annotation

An autosomal recessive intellectual developmental disorder that is characterized by variably impaired intellectual and motor development, a characteristic facial dysmorphism, truncal obesity, and hypotonia and that has material basis in homozygous mutation in the MAN1B1 gene on chromosome 9q34.

Associated genes (1):
- Man1b1 (mannosidase, alpha, class 1B, member 1): implicated via orthology, IEA based on MAN1B1 (Hsa)

Identifier: DOID:0081097
Synonyms: CDG2U; MAN1B1-CDG; MAN1B1-RELATED CONDITION; MAN1B1-RELATED DISORDER; Mental Retardation, Autosomal Recessive 15; MRT15
Parent terms: is a autosomal recessive intellectual developmental disorder
